GO term: methionyl-tRNA aminoacylation
Species: Xenopus laevis
Database: Gene Ontology annotations
Description: The process of coupling methionine to methionyl-tRNA, catalyzed by methionyl-tRNA synthetase. The methionyl-tRNA synthetase is a class-I synthetase. The activated amino acid is transferred to the 2'-OH group of a methionine-accetping tRNA. The 2'-O-aminoacyl-tRNA will ultimately migrate to the 3' position via transesterification.
Identifier: GO:0006431
Parent terms: is a tRNA aminoacylation for protein translation
Aspect: biological process
Evidence codes: IEA electronic annotation; ISS sequence or structural similarity

Genes annotated directly (3):
- mars1.L (methionyl-tRNA synthetase 1 L homeolog): acts upstream of or within, IEA
- mars1.S (methionyl-tRNA synthetase 1 S homeolog): acts upstream of or within, IEA; ISS
- mars2.L (methionyl-tRNA synthetase 2, mitochondrial L homeolog): acts upstream of or within, IEA
